HOMER3-AS1
Homo sapiens, Enrichr library lncHUB lncRNA Co-Expression

Set type: genes whose expression correlates most with the named gene across public RNA-seq samples
Resource: https://amp.pharm.mssm.edu/lnchub/

Genes (100):
HSH2D TEX52 FMNL1 TMEM106A LYST BTBD18 PRAM1 SPDYE2B GOLGA8T MS4A4E NPIPB6 CEACAM4 AZU1 EBLN2 GAPT DOCK8 DMXL2 HOMER3 P2RY8 NUTM2G PRSS57 CSF3R TSSK4 SPDYE8 C11orf21
RNF24 CCDC200 GOLGA8H SPDYE21 SLC22A16 IRAK3 AGO4 PLPPR3 SPDYE6 SLC22A15 PEAK3 ZNF70 ZNF439 GOLGA8R PIK3R6 GOLGA8K GFI1 CLEC12A NLRP3 RNASE2 RFX8 C16orf54 WDFY2 MPO GOLGA8J
ZNF333 INPP5D NFE2 SPDYE9 ATG16L2 LYL1 SEC31B SYNE3 CNTRL ARRDC5 CD33 VSTM1 LINGO3 RGS18 SRGN EVI2B SPN CLEC12B GOLGA8O MS4A3 LAIR1 DPEP2 CTSG BIN2 CLEC11A
RNASE3 P2RX1 MYO1F NCKAP1L GAB3 PARVG NPIPB8 ATP8B4 RASGRP2 DOK3 RASGRP4 RAB44 GOLGA8Q NAIP ARMH1 SIRPB2 FES CARD8 PLEK NPIPB9 SLC26A8 IL17RA ANKRD13D ELANE DOCK2
